Organism: Mus musculus
Source: Mouse Genome Informatics, Mammalian Phenotype annotations of single-gene genotypes

Genes whose perturbation gives this phenotype (26):
- Pglyrp1 (peptidoglycan recognition protein 1): Pglyrp1<tm1Rdz>/Pglyrp1<tm1Rdz> PMID:20709292
- Gnai2 (G protein subunit alpha i2): Gnai2<tm1Lbi>/Gnai2<tm1Lbi> PMID:8613481
- Pglyrp2 (peptidoglycan recognition protein 2): Pglyrp2<tm1Rdz>/Pglyrp2<tm1Rdz> PMID:20709292
- Ltbp4 (latent transforming growth factor beta binding protein 4): Ltbp4<Gt(U3Cre)1Vmel>/Ltbp4<Gt(U3Cre)1Vmel> PMID:12208849
- Nfil3 (nuclear factor, interleukin 3, regulated): Nfil3<tm1Pbro>/Nfil3<tm1Pbro> PMID:24442434
- Mirc32: Mirc32<tm1.2Jtm>/Mirc32<tm1.2Jtm> PMID:24855947
- Fads2 (fatty acid desaturase 2): Fads2<tm1Mtna>/Fads2<tm1Mtna> PMID:19351970
- Gpa33 (glycoprotein A33 transmembrane): Gpa33<tm1Jkhh>/Gpa33<tm1Jkhh> PMID:19856415
- Fpr2 (formyl peptide receptor 2): Fpr2<tm1.2Jimw>/Fpr2<tm1.2Jimw> PMID:23454745
- B3gnt6 (UDP-GlcNAc:betaGal beta-1,3-N-acetylglucosaminyltransferase 6): B3gnt6<tm1Lx>/B3gnt6<tm1Lx> PMID:17517967
- Nlrp6 (NLR family, pyrin domain containing 6): Nlrp6<tm1Macha>/Nlrp6<tm1Macha> PMID:21593405
- Pglyrp3 (peptidoglycan recognition protein 3): Pglyrp3<tm1Rdz>/Pglyrp3<tm1Rdz> PMID:20709292
- Cgn (cingulin): Cgn<tm1.1Citi>/Cgn<tm1.1Citi> PMID:22946046
- Misp (mitotic spindle positioning): Misp<em2Nsas>/Misp<em2Nsas> PMID:36596561
- Rc3h1 (RING CCCH (C3H) domains 1): Rc3h1<san>/Rc3h1<san> PMID:23451046
- Abcb1a (ATP-binding cassette, sub-family B member 1A): Abcb1a<tm1Bor>/Abcb1a<tm1Bor> PMID:9820555
- Pglyrp4 (peptidoglycan recognition protein 4): Pglyrp4<tm1Rdz>/Pglyrp4<tm1Rdz> PMID:20709292
- Muc13 (mucin 13, epithelial transmembrane): Muc13<tm1.1Mamg>/Muc13<tm1.1Mamg> PMID:21636645
- Muc2 (mucin 2): Muc2<wnn>/Muc2<wnn> PMID:18318598
- Il2 (interleukin 2): Il2<tm1Hor>/Il2<tm1Hor> PMID:8402910
- Plg (plasminogen): Plg<tm1Jld>/Plg<tm1Jld> PMID:8929539
- Tcra (T cell receptor alpha chain): Tcra<tm1Mom>/Tcra<tm1Mom> PMID:8104709
- Mmp7 (matrix metallopeptidase 7): Mmp7<tm1Lmm>/Mmp7<tm1Lmm> PMID:17617617
- Vdr (vitamin D (1,25-dihydroxyvitamin D3) receptor): Vdr<tm1Mbd>/Vdr<tm1Mbd> PMID:17962355
- Cftr (CF transmembrane conductance regulator): Cftr<tm1Bay>/Cftr<tm1Bay> PMID:7505691
- Trp53 (transformation related protein 53): Trp53<tm1Tyj>/Trp53<tm1Tyj> PMID:16227443

Phenotype: intestinal ulcer
lesions in the mucous lining of the intestine
Identifier: MP:0000512
Synonyms: intestinal ulcers; mucosal ulceration of the intestine
Parent terms: is a abnormal intestinal mucosa morphology; is a gastrointestinal ulcer
